JHH-7
Homo sapiens, Enrichr library DepMap WG CRISPR Screens Broad CellLines 2019

Set type: genes whose CRISPR knockout reduces the fitness of a cancer cell line
Resource: https://depmap.org/

Genes (345):
EED ZNF658 CENPV NXT1 MXRA7 PRAMEF17 RBSN GART ZNF506 NME6 EPC2 DDRGK1 ASH2L ASF1B GPAT2 NDUFS7 NIPA2 WDR83OS GGNBP2 NUBPL PPIAL4D CARS2 SGPP1 H1-8 DOLPP1
YME1L1 NDUFAF6 KCNK4 STT3A CTTN DMAC1 MAPK14 UPF3A MRPS18C PPME1 NDUFS8 ARPC2 DNAJC30 INO80B ATP5F1A UQCR10 MRPL47 TUBD1 KHSRP ATPAF2 RFK MPHOSPH6 OR1E2 MATR3 CLEC14A
DNAJC21 SP9 ADNP DERL2 FOXRED1 TRMT61A IGF1R TM7SF2 CD1D DNM1 KRT79 MTRFR RPIA HK2 DDA1 CFAP410 TBC1D28 ACLY VPS45 CENPP NBPF15 NAV1 DET1 NUP58 NFU1
TVP23C MEX3A MIB1 KNTC1 AREL1 BTBD9 DPH2 ZKSCAN5 IRS2 FADD KXD1 FDX2 AHCYL1 MTO1 CTNNB1 PAICS MAPRE1 NDUFB2 MRPL23 MARK2 HEATR3 PGM3 COX6B1 DDX28 UQCC2
LLPH UBIAD1 SLC16A5 KIAA1143 MINDY2 LTBP3 H2BC18 UAP1 DNAJC19 ATP5PF CDK4 PDCD6IP WHAMM CEP152 ZNF335 LGALS9B SAFB CCNL2 NDUFAF7 VPS72 NUFIP1 TCF7L2 KCTD10 ODAD1 FRS2
RC3H1 ABCB10 ANO1 CEBPB ADSS2 PUS1 NR5A2 ATP5PO MRPL22 LSM10 CEP135 TFG HSP90AB1 MED24 BRMS1 SLC4A1AP NDUFB7 FPGS DIS3L H2AC7 AMER2 SNRPB2 COX18 CLK2 OPA1
MMP17 LCMT1 LMNB1 TAMALIN SLIRP COX4I1 OR7G2 CS ENSA NDUFB3 NISCH TULP1 CABP4 CPT1A SLC2A1 ATIC TDP2 KRT18 MRPS2 CCNC APC OR6C6 CCDC137 RPP25L RNF181
NARS2 KRAS TRIM49C HSPA8 TAF13 KMT2D PCNT TSC22D2 MED23 COX16 SLC25A48 PIK3CA FDX1 KRTCAP2 MTERF3 NSUN4 COQ5 MTFMT IBA57 HSPB9 COX11 CEBPA MDC1 HS6ST1 TEPSIN
SCO1 KLB NDUFS1 AAAS COQ7 TOMM70 CARM1 MRPL51 GTPBP8 TIMMDC1 NDUFA9 MRPL24 FGFR4 HNRNPCL1 KIF15 H2BC3 MTRNR2L1 PCMT1 OR8A1 NDUFA10 TYMS NDUFB5 ATP5PB ANKRD17 COX6A1
PLEKHN1 GFPT1 FAM219A ARF1 UQCC3 GATB PMM2 COA6 FIS1 NDUFA5 PYURF NDUFV1 SRD5A3 RPUSD4 MRPS28 NDUFAF1 LIN52 TMED9 MALSU1 SLC4A5 PSMD9 SLC39A10 ARHGEF7 GPR137C DPPA5
EP300 TREML2 PRR7 MRM3 BCL9L MRM2 ANKRD52 RFFL RBM23 EIF5AL1 LAMTOR1 TRIT1 WARS2 COX10 OXA1L GANAB ASPM UFC1 PSME2 MAPKAP1 ZBTB7A ATG2A FLT3 DCPS ITGA4
HNF1A DNAAF5 SET MTERF4 DARS2 ATP6V0E1 TRMT10C PALB2 CAMLG B3GNT3 ADAT3 DDX39B SP1 GTF3C3 WRAP73 ESRRA TUBA1A GPI IHO1 PTCD1 ALDH3A1 RRAGA CPAP DPY30 KRT6A
GTPBP3 CCDC74B PA2G4 CHLSN TRMT6 UQCC1 CIT PHF2 RBM5 MT2A MRPL1 CALR UGP2 MYEOV DDX19B NDUFS3 FABP5 POLG PARN STAMBP ISCA1 MTG1 NEUROG3 COA5 USE1
MSRB1 IGF2 TFB1M MBD3L2 TAF4 MED13L C1orf74 NCOA4 BRD8 DNAJA1 GOLGA8N PGPEP1 NDUFC2 TPM4 NDUFB9 GID4 TSLIG1 LTB4R2 RBM33 ZNHIT1
